Gene set: fibrillar collagen trimer
Species: Homo sapiens
Database: Harmonizome dataset GO Cellular Component Annotations 2015
Description: Any triple helical collagen trimer that forms fibrils. (Gene Ontology, GO_0005583)
Link: http://amigo.geneontology.org/amigo/term/GO:0005583
Set type: cellular component

Genes (13):
- COL11A1 (collagen type XI alpha 1 chain)
- COL11A2 (collagen type XI alpha 2 chain)
- COL1A1 (collagen type I alpha 1 chain)
- COL1A2 (collagen type I alpha 2 chain)
- COL27A1 (collagen type XXVII alpha 1 chain)
- COL2A1 (collagen type II alpha 1 chain)
- COL3A1 (collagen type III alpha 1 chain)
- COL5A1 (collagen type V alpha 1 chain)
- COL5A2 (collagen type V alpha 2 chain)
- COL5A3 (collagen type V alpha 3 chain)
- COL7A1 (collagen type VII alpha 1 chain)
- LUM (lumican)
- TNXB (tenascin XB)
